larval muscle system (part 2 of 3)
Drosophila melanogaster, Alliance of Genome Resources curated wild-type expression

Muscle system of the larva.

Identifier: FBbt:00000462
Synonyms: embryonic/larval muscle system
Parent terms: is a muscle system; part of larva
Child terms with annotated genes: larval muscle cell (954); larval somatic muscle (803)
Further genes annotated only to more specific terms: 408

Genes expressed here, continued:
- CG8545: (embryonic stage 13, RNA in situ); (embryonic stage 14, RNA in situ); 2 more
- CG8635: (embryonic stage 16, RNA in situ); (embryonic stage 14, RNA in situ); 2 more
- CG8728: (embryonic stage 15, RNA in situ); (embryonic stage 13, RNA in situ); 2 more
- CG8788: (embryonic stage 13, RNA in situ); (embryonic stage 14, RNA in situ); 2 more
- CG8818: (embryonic stage 14, RNA in situ); (embryonic stage 15, RNA in situ); 2 more
- CG8888: (embryonic stage 15, RNA in situ); (embryonic stage 16, RNA in situ); 2 more
- CG9281: (embryonic stage 15, RNA in situ); (embryonic stage 16, RNA in situ); 2 more
- CG9297: (embryonic stage 13, RNA in situ); (embryonic stage 15, RNA in situ); 2 more
- CG9300: (embryonic stage 14, RNA in situ); (embryonic stage 15, RNA in situ); 2 more
- CG9330: (embryonic stage 16, RNA in situ); (embryonic stage 13, RNA in situ); 2 more
- CG9386 (uncharacterized protein): (embryonic stage 13, RNA in situ); (embryonic stage 16, RNA in situ); 2 more
- CG9416: (embryonic stage 14, RNA in situ); (embryonic stage 16, RNA in situ); 2 more
- CG9426 (uncharacterized protein): (embryonic stage 14, RNA in situ); (embryonic stage 13, RNA in situ); 2 more
- CG9577: (embryonic stage 14, RNA in situ); (embryonic stage 13, RNA in situ); 2 more
- CG9588: (embryonic stage 13, RNA in situ); (embryonic stage 16, RNA in situ); 2 more
- CG9630 (uncharacterized protein): (embryonic stage 13, RNA in situ); (embryonic stage 16, RNA in situ); 2 more
- CG9641: (embryonic stage 15, RNA in situ); (embryonic stage 14, RNA in situ); 2 more
- CG9663: (embryonic stage 15, RNA in situ); (embryonic stage 16, RNA in situ); 2 more
- CG9743: (embryonic stage 15, RNA in situ); (embryonic stage 14, RNA in situ); 2 more
- CG9795: (embryonic stage 13, RNA in situ); (embryonic stage 16, RNA in situ); 2 more
- CG9799: (embryonic stage 14, RNA in situ); (embryonic stage 13, RNA in situ); 2 more
- Chchd2: (embryonic stage 15, RNA in situ); (embryonic stage 16, RNA in situ); 2 more
- Chchd3: (embryonic stage 15, RNA in situ); (embryonic stage 13, RNA in situ); 2 more
- Chd64: (embryonic stage 16, RNA in situ); (embryonic stage 14, RNA in situ); 2 more
- CHES-1-like: (embryonic stage 16, RNA in situ); (embryonic stage 14, RNA in situ); 2 more
- Ciao1: (embryonic stage 15, RNA in situ); (embryonic stage 16, RNA in situ); 2 more
- cib: (embryonic stage 16, RNA in situ); (embryonic stage 15, RNA in situ); 2 more
- clu: (embryonic stage 16, RNA in situ); (embryonic stage 13, RNA in situ); 2 more
- cmb (combover): (embryonic stage 16, RNA in situ); (embryonic stage 14, RNA in situ); 2 more
- CNBP: (embryonic stage 13, RNA in situ); (embryonic stage 15, RNA in situ); 2 more
- Con: (embryonic stage 17, immunohistochemistry) PMID:8426654
- Coq6: (embryonic stage 15, RNA in situ); (embryonic stage 13, RNA in situ); 2 more
- coro: (embryonic stage 16, RNA in situ); (embryonic stage 15, RNA in situ); 2 more
- Cox10: (embryonic stage 16, RNA in situ); (embryonic stage 15, RNA in situ); 2 more
- COX4: (embryonic stage 13, RNA in situ); (embryonic stage 15, RNA in situ); 2 more
- COX5B (Cytochrome c oxidase subunit 5B): (embryonic stage 16, RNA in situ); (embryonic stage 14, RNA in situ); 2 more
- COX7B: (embryonic stage 15, RNA in situ); (embryonic stage 13, RNA in situ); 2 more
- cpb: (embryonic stage 13, RNA in situ); (embryonic stage 16, RNA in situ); 2 more
- Csl4: (embryonic stage 16, RNA in situ); (embryonic stage 13, RNA in situ); 2 more
- Ctps: (embryonic stage 13, RNA in situ); (embryonic stage 16, RNA in situ); 2 more
- Cyp1: (embryonic stage 16, RNA in situ); (embryonic stage 13, RNA in situ); 2 more
- Cyp18a1: (embryonic stage 15, RNA in situ); (embryonic stage 14, RNA in situ); 2 more
- cyp33: (embryonic stage 13, RNA in situ); (embryonic stage 14, RNA in situ); 2 more
- Cyt-c1: (embryonic stage 14, RNA in situ); (embryonic stage 16, RNA in situ); 2 more
- DAAM: (embryonic stage 13, RNA in situ); (embryonic stage 14, RNA in situ); 2 more
- Debcl (Death executioner Bcl-2): (embryonic stage 16, RNA in situ); (embryonic stage 13, RNA in situ); 2 more
- Dg: (embryonic stage 16, RNA in situ); (embryonic stage, RNA in situ) PMID:15161095; 3 more
- dind: (embryonic stage 15, RNA in situ); (embryonic stage 13, RNA in situ); 2 more
- Dld: (embryonic stage 14, RNA in situ); (embryonic stage 15, RNA in situ); 2 more
- dmrt11E: (embryonic stage 15, RNA in situ); (embryonic stage 14, RNA in situ); 2 more
- Dp: (embryonic stage 15, RNA in situ); (embryonic stage 13, RNA in situ); 2 more
- Dp1: (embryonic stage 15, RNA in situ); (embryonic stage 16, RNA in situ); 2 more
- Dph1 (Diphthamide biosynthesis 1): (embryonic stage 13, RNA in situ); (embryonic stage 15, RNA in situ); 2 more
- Dph5: (embryonic stage 13, RNA in situ); (embryonic stage 14, RNA in situ); 2 more
- Dr: (embryonic stage 16, RNA in situ); (embryonic stage 15, RNA in situ); 2 more
- drl (derailed): (embryonic stage 15, RNA in situ); (embryonic stage 14, RNA in situ); 2 more
- Dyrk2: (embryonic stage 15, RNA in situ); (embryonic stage 14, RNA in situ); 2 more
- Dys: (embryonic stage, RNA in situ) PMID:15161095
- Eb1: (embryonic stage 16, RNA in situ); (embryonic stage 15, RNA in situ); 2 more
- ebd1: (embryonic stage 16, RNA in situ); (embryonic stage 16, in situ reporter) PMID:21399610; 8 more
- ebi: (embryonic stage 13, RNA in situ); (embryonic stage 16, RNA in situ); 2 more
- Echs1: (embryonic stage 13, RNA in situ); (embryonic stage 16, RNA in situ); 2 more
- EcR: (prepupal stage, protein expression) PMID:8324824
- ECSIT: (embryonic stage 16, RNA in situ); (embryonic stage 15, RNA in situ); 2 more
- eEF1delta: (embryonic stage 13, RNA in situ); (embryonic stage 14, RNA in situ); 2 more
- egl: (embryonic stage 16, RNA in situ); (embryonic stage 15, RNA in situ); 2 more
- eIF2D: (embryonic stage 15, RNA in situ); (embryonic stage 14, RNA in situ); 2 more
- eIF2γ: (embryonic stage 15, RNA in situ); (embryonic stage 13, RNA in situ); 2 more
- eIF3g1: (embryonic stage 14, RNA in situ); (embryonic stage 15, RNA in situ); 2 more
- eIF3j: (embryonic stage 13, RNA in situ); (embryonic stage 16, RNA in situ); 2 more
- eIF4EHP: (embryonic stage 16, RNA in situ); (embryonic stage 13, RNA in situ); 2 more
- eIF5: (embryonic stage 14, RNA in situ); (embryonic stage 16, RNA in situ); 2 more
- eIF6: (embryonic stage 16, RNA in situ); (embryonic stage 13, RNA in situ); 2 more
- EloB: (embryonic stage 13, RNA in situ); (embryonic stage 16, RNA in situ); 2 more
- Elp1: (embryonic stage 14, RNA in situ); (embryonic stage 16, RNA in situ); 2 more
- Elp2: (embryonic stage 13, RNA in situ); (embryonic stage 15, RNA in situ); 2 more
- Elp3: (embryonic stage 14, RNA in situ); (embryonic stage 16, RNA in situ); 2 more
- emei: (embryonic stage 16, RNA in situ); (embryonic stage 15, RNA in situ); 2 more
- eRF3: (embryonic stage 15, RNA in situ); (embryonic stage 14, RNA in situ); 2 more
- Etfb: (embryonic stage 13, RNA in situ); (embryonic stage 16, RNA in situ); 2 more
- exd: (embryonic stage 13, RNA in situ); (embryonic stage 16, RNA in situ); 2 more
- Fatp3: (embryonic stage 16, RNA in situ); (embryonic stage 15, RNA in situ); 2 more
- fau: (embryonic stage 15, RNA in situ); (embryonic stage 13, RNA in situ); 2 more
- FeCH: (embryonic stage 15, RNA in situ); (embryonic stage 16, RNA in situ); 2 more
- FipoQ: (embryonic stage 13, RNA in situ); (embryonic stage 15, RNA in situ); 2 more
- Fkbp12: (late extended germ band stage, RNA in situ) PMID:30637096; (embryonic stage 17, RNA in situ) PMID:30637096; 9 more
- flr: (embryonic stage 14, RNA in situ); (embryonic stage 13, RNA in situ); 2 more
- flw: (embryonic stage 14, RNA in situ); (embryonic stage 15, RNA in situ); 2 more
- frac: (embryonic stage 15, RNA in situ); (embryonic stage 15, RNA in situ) PMID:21471368; 6 more
- G9a: (third instar larval stage, immunohistochemistry) PMID:21245904
- Gabat: (embryonic stage 13, RNA in situ); (embryonic stage 16, RNA in situ); 2 more
- galectin: (embryonic stage 15, RNA in situ); (embryonic stage 13, RNA in situ); 2 more
- galene: (embryonic stage 16, RNA in situ); (embryonic stage 14, RNA in situ); 2 more
- Galphas: (embryonic stage 13, RNA in situ); (embryonic stage 15, RNA in situ); 2 more
- Gapdh1: (embryonic stage 16, RNA in situ); (embryonic stage 15, RNA in situ); 2 more
- Gar1: (embryonic stage 16, RNA in situ); (embryonic stage 15, RNA in situ); 2 more
- gcl: (embryonic stage, northern) PMID:1380406
- Gdh (Glutamate dehydrogenase): (embryonic stage 14, RNA in situ); (embryonic stage 15, RNA in situ); 2 more
- Gel: (embryonic stage 15, RNA in situ); (embryonic stage 16, RNA in situ); 2 more
- Git: (embryonic stage 13, RNA in situ); (embryonic stage 15, RNA in situ); 2 more
- GluRIIA (Glutamate receptor IIA): (embryonic stage 14, RNA in situ); (embryonic stage 15, RNA in situ); 3 more
- GlyRS: (embryonic stage 15, RNA in situ); (embryonic stage 16, RNA in situ); 2 more
- Glys: (embryonic stage 14, RNA in situ); (embryonic stage 16, RNA in situ); 2 more
- gol: (embryonic stage 16, RNA in situ); (embryonic stage 15, RNA in situ); 2 more
- Grip (Glutamate receptor interacting protein): (embryonic stage 16, RNA in situ); (embryonic stage 13, RNA in situ); 2 more
- Gs1: (embryonic stage 13, RNA in situ); (embryonic stage 14, RNA in situ); 2 more
- GstE11 (Glutathione S transferase E11): (embryonic stage 13, RNA in situ); (embryonic stage 16, RNA in situ); 2 more
- GstS1: (embryonic stage 13, RNA in situ); (embryonic stage 16, RNA in situ); 2 more
- gukh: (embryonic stage 16, RNA in situ); (embryonic stage 14, RNA in situ); 2 more
- Gyg: (embryonic stage 13, RNA in situ); (embryonic stage 16, RNA in situ); 2 more
- H2.0 (Homeodomain protein 2.0): (embryonic stage 13, RNA in situ); (embryonic stage 16, RNA in situ); 2 more
- Hel25E: (embryonic stage 15, RNA in situ); (embryonic stage 16, RNA in situ); 2 more
- Hexo2: (embryonic stage 13, RNA in situ); (embryonic stage 14, RNA in situ); 2 more
- hfw: (embryonic stage 15, RNA in situ); (embryonic stage 14, RNA in situ); 2 more
- Him: (embryonic stage 13, RNA in situ); (embryonic stage 15, RNA in situ); 2 more
- Hip14: (embryonic stage 15, RNA in situ); (embryonic stage 16, RNA in situ); 2 more
- HisRS: (embryonic stage, RNA in situ) PMID:10233165
- how: (embryonic stage 15, RNA in situ); (embryonic stage 13, in situ reporter) PMID:8223268; 10 more
- hry: (embryonic stage 13, in situ reporter) PMID:8223268; (embryonic stage 16, in situ reporter) PMID:8223268; 5 more
- Hsc70-5: (embryonic stage 15, RNA in situ); (embryonic stage 13, RNA in situ); 2 more
- Hsdl2: (embryonic stage 13, RNA in situ); (embryonic stage 14, RNA in situ); 2 more
- Hsp60A: (embryonic stage 13, RNA in situ); (embryonic stage 14, RNA in situ); 2 more
- htl: (embryonic stage 12, RNA in situ) PMID:8330538; (embryonic stage 16, RNA in situ); 4 more
- hts: (embryonic stage, immunohistochemistry) PMID:8913030
- Ice1: (embryonic stage 14, RNA in situ); (embryonic stage 13, RNA in situ); 2 more
- ics: (embryonic stage 14, RNA in situ); (embryonic stage 13, RNA in situ); 2 more
- Idh3a: (embryonic stage 13, RNA in situ); (embryonic stage 15, RNA in situ); 2 more
- Idh3b: (embryonic stage 13, RNA in situ); (embryonic stage 14, RNA in situ); 2 more
- IleRS: (embryonic stage 14, RNA in situ); (embryonic stage 13, RNA in situ); 2 more
- Ilk: (embryonic stage 13, RNA in situ); (embryonic stage 14, RNA in situ); 2 more
- indra (indra): (embryonic stage 14, RNA in situ); (embryonic stage 16, RNA in situ); 2 more
- insc: (embryonic stage 10, immunohistochemistry) PMID:8626022; (embryonic stage 12, northern) PMID:8626022; 13 more
- Ip259: (embryonic stage 13, RNA in situ); (embryonic stage 15, RNA in situ); 2 more
- IscU: (embryonic stage 13, RNA in situ); (embryonic stage 15, RNA in situ); 2 more
- jing: (embryonic stage 14, RNA in situ); (embryonic stage 16, RNA in situ); 2 more
- jp: (embryonic stage 14, RNA in situ); (embryonic stage 16, RNA in situ); 2 more
- Kah: (embryonic stage 12, RNA in situ) PMID:33171098; (embryonic stage 17, RNA in situ) PMID:33171098; 10 more
- Kaz1-ORFB: (embryonic stage 13, RNA in situ); (embryonic stage 15, RNA in situ); 2 more
- kcc: (embryonic stage 15, RNA in situ); (embryonic stage 14, RNA in situ); 2 more
- kdn: (embryonic stage 15, RNA in situ); (embryonic stage 16, RNA in situ); 2 more
- kirre: (embryonic stage 16, in situ reporter) PMID:9486795; (embryonic stage 17, in situ reporter) PMID:9486795
- Klc: (embryonic stage 14, RNA in situ); (embryonic stage 16, RNA in situ); 2 more
- kn: (embryonic stage 13, RNA in situ); (embryonic stage 14, RNA in situ); 2 more
- ko: (embryonic stage 16, RNA in situ); (embryonic stage 13, RNA in situ); 2 more
- kon: (embryonic stage 14, RNA in situ); (embryonic stage 13, RNA in situ); 2 more
- Kr: (embryonic stage 14, transcript expression) PMID:3111719
- kri: (embryonic stage 15, RNA in situ); (embryonic stage 16, RNA in situ); 2 more
- l(1)G0004: (embryonic stage 14, RNA in situ); (embryonic stage 15, RNA in situ); 2 more
- l(1)G0289: (embryonic stage 13, RNA in situ); (embryonic stage 15, RNA in situ); 2 more
- l(2)09851: (embryonic stage 13, RNA in situ); (embryonic stage 15, RNA in situ); 2 more
- l(2)34Fd (lethal (2) 34Fd): (embryonic stage 15, RNA in situ); (embryonic stage 13, RNA in situ); 2 more
- l(2)37Bb: (embryonic stage 14, RNA in situ); (embryonic stage 15, RNA in situ); 2 more
- l(2)efl: (embryonic stage 13, RNA in situ); (embryonic stage 15, RNA in situ); 2 more
- l(2)gl: (embryonic stage, immunohistochemistry) PMID:12222562
- l(2)k01209: (embryonic stage 15, RNA in situ); (embryonic stage 16, RNA in situ); 2 more
- l(2)k05819: (embryonic stage 15, RNA in situ); (embryonic stage 16, RNA in situ); 2 more
- l(3)07882: (embryonic stage 15, RNA in situ); (embryonic stage 16, RNA in situ); 2 more
- La (La autoantigen-like): (embryonic stage 15, RNA in situ); (embryonic stage 16, RNA in situ); 2 more
- LanA (Laminin A): (embryonic stage, protein expression) PMID:1425586; (embryonic stage 14, immunohistochemistry) PMID:2808533; 2 more
- LanB1: (embryonic stage 16, immunohistochemistry) PMID:19906841; (embryonic stage 15, immunohistochemistry) PMID:2808533; 2 more
- LanB2: (embryonic stage 13, immunohistochemistry) PMID:2808533; (embryonic stage 15, immunohistochemistry) PMID:2808533; 1 more
- larp: (embryonic stage 13, RNA in situ); (embryonic stage 16, RNA in situ); 2 more
- Ldh: (embryonic stage 13, RNA in situ); (embryonic stage 14, RNA in situ); 2 more
- levy: (embryonic stage 14, RNA in situ); (embryonic stage 15, RNA in situ); 2 more
- lin-28: (embryonic stage 16, RNA in situ); (embryonic stage 13, RNA in situ); 2 more
- Lip1: (embryonic stage 16, RNA in situ); (embryonic stage 14, RNA in situ); 2 more
- Lipt1: (embryonic stage 16, RNA in situ); (embryonic stage 15, RNA in situ); 2 more
- lmd: (embryonic stage 15, RNA in situ); (embryonic stage 13, RNA in situ); 2 more
- Lmpt: (embryonic stage 14, RNA in situ); (embryonic stage 13, RNA in situ); 2 more
- lms: (embryonic stage 16, RNA in situ); (embryonic stage 13, RNA in situ); 2 more
- Lon: (embryonic stage 15, RNA in situ); (embryonic stage 16, RNA in situ); 2 more
- lqfR: (embryonic stage 15, RNA in situ); (embryonic stage 13, RNA in situ); 2 more
- Lrpprc2: (embryonic stage 14, RNA in situ); (embryonic stage 13, RNA in situ); 2 more
- LSm7: (embryonic stage 13, RNA in situ); (embryonic stage 15, RNA in situ); 2 more
- LysRS: (embryonic stage 14, RNA in situ); (embryonic stage 15, RNA in situ); 2 more
- mab-21: (embryonic stage 14, RNA in situ); (embryonic stage 13, RNA in situ); 2 more
- mAcon1: (embryonic stage 14, RNA in situ); (embryonic stage 13, RNA in situ); 2 more
- Map205: (embryonic stage 16, RNA in situ); (embryonic stage 14, RNA in situ); 2 more
- Mat89Ba: (embryonic stage 15, RNA in situ); (embryonic stage 13, RNA in situ); 2 more
- Max: (embryonic stage 13, RNA in situ); (embryonic stage 15, RNA in situ); 2 more
- mbc: (embryonic stage 15, RNA in situ); (embryonic stage 16, RNA in situ); 2 more
- mbl: (third instar larval stage, in situ reporter) PMID:30746474
- Mbs: (embryonic stage 14, RNA in situ); (embryonic stage 16, RNA in situ); 2 more
- Mccc2: (embryonic stage 14, RNA in situ); (embryonic stage 13, RNA in situ); 2 more
- Mdh2: (embryonic stage 13, RNA in situ); (embryonic stage 14, RNA in situ); 2 more
- mdy: (embryonic stage 16, RNA in situ); (embryonic stage 14, RNA in situ); 2 more
- Mef2: (embryonic stage 14, RNA in situ); (embryonic stage, in situ reporter) PMID:21425087; 3 more
- mEFG1: (embryonic stage 13, RNA in situ); (embryonic stage 14, RNA in situ); 2 more
- mEFTs: (embryonic stage 14, RNA in situ); (embryonic stage 13, RNA in situ); 2 more
- Meics: (embryonic stage 15, RNA in situ); (embryonic stage 16, RNA in situ); 2 more
- Men: (embryonic stage 13, RNA in situ); (embryonic stage 15, RNA in situ); 2 more
- meso18E: (embryonic stage 16, RNA in situ); (embryonic stage 13, RNA in situ); 2 more
- mew: (embryonic stage 15, RNA in situ); (embryonic stage 16, RNA in situ); 2 more
- Mf: (embryonic stage 15, RNA in situ); (embryonic stage 13, RNA in situ); 2 more
- mge: (embryonic stage 13, RNA in situ); (embryonic stage 15, RNA in situ); 2 more
- Mhc: (larval stage, in situ reporter) PMID:8893022; (larval stage, in situ reporter) PMID:26063572; 1 more
- mib2: (embryonic stage 16, RNA in situ); (embryonic stage 13, RNA in situ); 2 more
- Mic26-27: (embryonic stage 15, RNA in situ); (embryonic stage 13, RNA in situ); 2 more
- Mical: (embryonic stage 14, RNA in situ); (embryonic stage 16, RNA in situ); 2 more
- miple2: (embryonic stage 13, RNA in situ); (embryonic stage 15, RNA in situ); 2 more
- Mitofilin: (embryonic stage 15, RNA in situ); (embryonic stage 14, RNA in situ); 2 more
- Mkp3: (embryonic stage 14, RNA in situ); (embryonic stage 13, RNA in situ); 2 more
- Mlc1: (embryonic stage 13, RNA in situ); (embryonic stage 14, RNA in situ); 2 more
- Mlc2: (embryonic stage 14, RNA in situ); (embryonic stage 16, RNA in situ); 2 more
- Mlp60A: (embryonic stage 15, RNA in situ); (embryonic stage 14, RNA in situ); 2 more
- Mlp84B: (embryonic stage 15, RNA in situ); (embryonic stage 14, RNA in situ); 2 more
- Mms19: (embryonic stage 14, RNA in situ); (embryonic stage 13, RNA in situ); 2 more
- mod: (embryonic stage, immunohistochemistry) PMID:1425581
- Moe: (embryonic stage 14, RNA in situ); (embryonic stage 16, RNA in situ); 2 more
- Mp20: (embryonic stage 16, RNA in situ); (embryonic stage 14, RNA in situ); 2 more
- Mpcp2: (embryonic stage 13, RNA in situ); (embryonic stage 16, RNA in situ); 2 more
- mRpL12: (embryonic stage 15, RNA in situ); (embryonic stage 13, RNA in situ); 2 more
- mRpL14: (embryonic stage 15, RNA in situ); (embryonic stage 16, RNA in situ); 2 more
- mRpL16: (embryonic stage 14, RNA in situ); (embryonic stage 13, RNA in situ); 2 more
- mRpL17: (embryonic stage 15, RNA in situ); (embryonic stage 14, RNA in situ); 2 more
- mRpL19: (embryonic stage 16, RNA in situ); (embryonic stage 13, RNA in situ); 2 more
- mRpL2: (embryonic stage 13, RNA in situ); (embryonic stage 16, RNA in situ); 2 more
- mRpL22: (embryonic stage 15, RNA in situ); (embryonic stage 16, RNA in situ); 2 more
- mRpL23: (embryonic stage 16, RNA in situ); (embryonic stage 14, RNA in situ); 2 more
- mRpL24 (mitochondrial ribosomal protein L24): (embryonic stage 13, RNA in situ); (embryonic stage 16, RNA in situ); 2 more
- mRpL39: (embryonic stage 13, RNA in situ); (embryonic stage 15, RNA in situ); 2 more
- mRpL40: (embryonic stage 14, RNA in situ); (embryonic stage 15, RNA in situ); 2 more
- mRpL43: (embryonic stage 14, RNA in situ); (embryonic stage 16, RNA in situ); 2 more
- mRpL45: (embryonic stage 13, RNA in situ); (embryonic stage 16, RNA in situ); 2 more
- mRpL46: (embryonic stage 14, RNA in situ); (embryonic stage 15, RNA in situ); 2 more
- mRpL48 (mitochondrial ribosomal protein L48): (embryonic stage 16, RNA in situ); (embryonic stage 15, RNA in situ); 2 more
- mRpL9: (embryonic stage 15, RNA in situ); (embryonic stage 14, RNA in situ); 2 more
- mRpS10: (embryonic stage 14, RNA in situ); (embryonic stage 15, RNA in situ); 2 more
- mRpS26 (mitochondrial ribosomal protein S26): (embryonic stage 16, RNA in situ); (embryonic stage 13, RNA in situ); 2 more
- mRpS29: (embryonic stage 15, RNA in situ); (embryonic stage 13, RNA in situ); 2 more
- mRpS30 (mitochondrial ribosomal protein S30): (embryonic stage 15, RNA in situ); (embryonic stage 14, RNA in situ); 2 more
- mRpS31: (embryonic stage 16, RNA in situ); (embryonic stage 14, RNA in situ); 2 more
- mRpS5: (embryonic stage 16, RNA in situ); (embryonic stage 13, RNA in situ); 2 more
- msk: (embryonic stage 13, RNA in situ); (embryonic stage 14, RNA in situ); 2 more
- Msp300: (embryonic stage 14, RNA in situ); (embryonic stage 15, RNA in situ); 3 more
- mspo: (embryonic stage 13, RNA in situ); (embryonic stage 16, RNA in situ); 2 more
- Mtch: (embryonic stage 15, RNA in situ); (embryonic stage 13, RNA in situ); 2 more
- MTF-1: (embryonic stage 13, RNA in situ); (embryonic stage 15, RNA in situ); 2 more
- mthl9: (embryonic stage 16, RNA in situ); (embryonic stage 15, RNA in situ); 2 more
- Mulk: (embryonic stage 15, RNA in situ); (embryonic stage 13, RNA in situ); 2 more
- Muted: (embryonic stage 15, RNA in situ); (embryonic stage 13, RNA in situ); 2 more
- Mvk: (embryonic stage 16, RNA in situ); (embryonic stage 15, RNA in situ); 2 more
- Myc: (embryonic stage 16, RNA in situ); (embryonic stage 13, RNA in situ); 2 more
- Naa35: (embryonic stage 15, RNA in situ); (embryonic stage 16, RNA in situ); 2 more
- Nacalpha: (embryonic stage 16, RNA in situ); (embryonic stage 13, RNA in situ); 2 more
- Nap1: (embryonic stage 13, RNA in situ); (embryonic stage 15, RNA in situ); 2 more
- nau: (dorsal closure stage, immunohistochemistry) PMID:1902570; (dorsal closure stage, in situ reporter) PMID:1902570; 15 more
